gossypol
Homo sapiens, DrugCentral

Targets (11):
- AKR1B1 (aldo-keto reductase family 1 member B): pKi 6.3; enzyme
- BCL2 (BCL2 apoptosis regulator): pKi 6.77; cytosolic other
- BCL2L1 (BCL2 like 1): pKi 6.32; cytosolic other
- BCL2L2 (BCL2 like 2): pKi 4.75; cytosolic other
- ESR1 (estrogen receptor 1): pIC50 5.59; nuclear hormone receptor
- KIF11 (kinesin family member 11): pIC50 4.97; enzyme
- LDHA (lactate dehydrogenase A): pKi 5.72; enzyme
- LDHB (lactate dehydrogenase B): pKi 5.85; enzyme
- MCL1 (MCL1 apoptosis regulator, BCL2 family member): pKi 6.74; cytosolic other
- MPG (N-methylpurine DNA glycosylase): pIC50 5.52; enzyme
- SLC2A1 (solute carrier family 2 member 1): pKi 4.7; transporter
